Organism: Homo sapiens
Source: Enrichr library BioPlex 2017
Set type: proteins that physically interact with the named protein or belong to its complex
Resource: http://bioplex.hms.harvard.edu/

Genes (37):
- AARS2 (alanyl-tRNA synthetase 2, mitochondrial)
- ACSF3 (acyl-CoA synthetase family member 3)
- AK4 (adenylate kinase 4)
- ALAS1 (5'-aminolevulinate synthase 1)
- ALDH5A1 (aldehyde dehydrogenase 5 family member A1)
- ATPAF2 (ATP synthase mitochondrial F1 complex assembly factor 2)
- AUH (AU RNA binding methylglutaconyl-CoA hydratase)
- C1orf220 (chromosome 1 putative open reading frame 220)
- CARS2 (cysteinyl-tRNA synthetase 2, mitochondrial)
- CENPM (centromere protein M)
- FMC1 (formation of mitochondrial complex V assembly factor 1)
- GRPEL2 (GrpE like 2, mitochondrial)
- HIBCH (3-hydroxyisobutyryl-CoA hydrolase)
- HSD17B8 (hydroxysteroid 17-beta dehydrogenase 8)
- HVCN1 (hydrogen voltage gated channel 1)
- IBA57 (iron-sulfur cluster assembly factor IBA57)
- LINC03122 (long independently transcribed non-coding RNA 3122)
- MMAB (metabolism of cobalamin associated B)
- MOCS1 (molybdenum cofactor synthesis 1)
- MTG2 (mitochondrial ribosome associated GTPase 2)
- NARS2 (asparaginyl-tRNA synthetase 2, mitochondrial)
- NDUFAF5 (NADH:ubiquinone oxidoreductase complex assembly factor 5)
- NDUFAF7 (NADH:ubiquinone oxidoreductase complex assembly factor 7)
- NUDT19 (nudix hydrolase 19)
- PDK1 (pyruvate dehydrogenase kinase 1)
- PDSS2 (decaprenyl diphosphate synthase subunit 2)
- POLG (DNA polymerase gamma, catalytic subunit)
- PRORP (protein only RNase P catalytic subunit)
- PUS1 (pseudouridine synthase 1)
- SIRT3 (sirtuin 3)
- TMEM38A (transmembrane protein 38A)
- TOP3A (DNA topoisomerase III alpha)
- TRMT2B (tRNA methyltransferase 2B)
- TRMT61B (tRNA methyltransferase 61B)
- TSFM (Ts translation elongation factor, mitochondrial)
- UQCC1 (ubiquinol-cytochrome c reductase complex assembly factor 1)
- UQCC2 (ubiquinol-cytochrome c reductase complex assembly factor 2)

Gene set: C17orf90
